# DPF3 (double PHD fingers 3)

Organism: Homo sapiens
Source: ChEA3 tissue library, heart
Content: genes co-expressed with the factor in samples of this tissue

Co-expressed genes (300):
FHIT, PPP1R3E, MTHFR, DAAM1, PPARGC1A, ESRRG, TRAF6, H2BC21, CEP83, MTERF2, TMEM71, ADRB2, RNF43, ITGB1BP2, DDX39B, TTC33, CASZ1, NUDT13, SLC16A14, PABIR3, ZNF684, MRPL37P1, CHRM2, ZC2HC1C, IHO1,
MS4A10, KRABD2, ABCF3, MTHFD2P1, LNP1, ZNF599, SEPTIN1, MFSD8, C2CD4B, IBA57, MTND5P12, DBP, CTC-325H20.7, MRPS28, MRPL55, YY1AP1, SLC9B1, UBAP2, NDUFAF5, TNNI3K, AC004980.7, WBP1, SCUBE2, TAF1L, P2RY13,
CDKL1, CTC-454I21.3, ZNF586, SNHG33, CSKMT, SFXN5, SMIM11B, RPS2P45, GBP1P1, EIF4A2, CCT6B, RP11-478C6.1, RBM24, ZSCAN23, FAM110B, NLRC3, HMGN1P14, ZNF248, CTD-2554C21.1, C12orf57, AGTR2, ABCB5, ARIH2OS, ZBTB43, SEMA4A,
PPP1R3G, ZNF324B, SETP5, LINC03042, RFESD, QRICH1, CTD-2006C1.13, AHSP, CNR2, CPEB3, IL32, PPM1N, TEC, MGAT5, DNAAF3, PMS2P7, CHST5, RP11-701H24.9, FSD2, CRPPA, AC104389.1, RBMX, CLDND2, ZNF540, MLF1,
H2BC6, MITF, AD000671.6, DNAI7, TOB1, PLAG1, ZNF628, RP11-618P17.4, SCAND2P, BLTP3A, AC074367.1, LEKR1, RP11-475E11.9, RETN, SCRT1, PUS1, PTGES3L-AARSD1, NDUFS7, PMS2P2, CCDC127, H2BC15, APOBEC2, SDR42E2, CCDC142, FAM81A,
EPM2A, ZNF781, ASXL2, RANBP1, SEPTIN7P9, H2AC25, ANKRD34A, RP11-119H12.3, ARL11, GPR21, U2AF1L4, GRAMD4P3, H4C15, CD69, AC004386.4, HBEGF, CNOT4, PPARGC1B, USP28, PRDM16, CREB5, MICAL3, ARHGEF9, C19orf48P, CD47,
PTGR2, B9D1, RNPC3, ZBED8, H2BC8, LPXN, FRY, AFMID, RP11-154D6.2, TMEM45B, CMB9-22P13.1, PANK4, RICTOR, TUBE1, ASCC1, CCNB3, ABHD18, RP5-1049N15.2, MEF2A, ZNF333, IQSEC1, CHUK, HELQ, RP11-43P5.1, PCDHB13,
STOX2, RNF207, SLC25A27, DUSP15, EIF1AX, SLU7, HELZ2, SUGP1, NEK8, H3C6, NOP58, TENT5A, TRO, RP11-93O17.2, RP11-358L22.2, RP11-540D14.8, DNAJB5P1, RPL7AP64, SFMBT2, CD3G, RP11-628J14.1, RASD1, IL5RA, LURAP1, SLC20A2,
PDCD7, CACNA1C, UBTFL11, CATIP, DPH6, CYB5D2, APOOL, AAK1, LRRFIP1, CCDC141, MIEF2, RP11-578F21.6, UST, NTMT2, ZNF791, LPAR6, TBC1D4, C18orf32, ZNF844, MTUS1, SATB1, RAPGEF2, BCL2L11, H3C10, DOP1A,
EPB42, DRC8, RNF144A, TMEM86A, SORBS2, FBXL17, BKGD, IL10, GDF9, GPR35, TMEM78, PROCA1, ZNF570, TP53TG5, RAD51AP2, ZNF429, SYDE2, TBC1D8, NSUN4, KCNA4, ZNF680, TUBA5P, CDPF1, USP2, NAP1L5,
YPEL1, SVIL, DLG2, COX7C, GPR85, TENT4A, ZGPAT, UNC45B, GARNL3, PAIP2B, DNAAF9, TARS3, TUBGCP5, PIP5K1B, METTL14, PDSS2, C2, CPEB4, GCDH, PMS2CL, SUMO2P17, MRPL2, HES1, MIDEAS, MTMR12,
GAS2, BOLA1, EP400P1, PEX2, MYO18A, ZNF716, FASTKD4, ZC3H8, VPS8, ZNF235, ZNF638, RPL14P1, MAGED4, TNFSF13B, RMND5B, DNAJC5G, PTPRM, CCDC90B, LIPE, CTD-2192J16.24, KLHDC2, ANK2, TDRD3, RP11-79P5.10, MYO18B
